Disease: immunodeficiency 62
Species: Homo sapiens
Database: Alliance of Genome Resources disease annotations
Description: A B cell deficiency characterized by onset late in the first decade of life of recurrent upper and lower respiratory infections, impaired antibody response to vaccination, low levels of circulating memory B cells, and almost undetectable antibodies that has material basis in homozygous or compound heterozygous mutation in the ARHGEF1 gene on chromosome 19q13.2.
Identifier: DOID:0111991
Synonyms: ARHGEF1-RELATED CONDITION; IMD62
Parent terms: is a autosomal recessive disease; is a B cell deficiency
Evidence codes: IAGP association of genotype and phenotype

Associated genes (1):
- ARHGEF1 (Rho guanine nucleotide exchange factor 1): implicated, IAGP
